notal microchaeta
Drosophila melanogaster, FlyBase phenotype annotations (phenotypic class, or the anatomical structure affected)

A short sensory bristle of the notum (mesothoracic tergum ; FBbt:00004580). There are around 200 of these, all with a bristle pointing posterior to their socket. They are arranged into approximately parallel rows running anterior to posterior.

Identifier: FBbt:00004322
Synonyms: notal sensillum trichodeum
Parent terms: is a adult mesothoracic sensillum; is a trichoid sensillum; part of mesonotum

Genes whose perturbation gives this phenotype (4):
- rumi (rumi): rumi<Δ26> PMID:21771811
- CtBP (C-terminal Binding Protein): CtBP<87De-10> (cell autonomous, somatic clone) PMID:18992810
- Fkbp14 (FK506-binding protein 14): Fkbp14<EP2019> (pharate adult stage) PMID:23318643; Fkbp14<D58> (pharate adult stage) PMID:23318643
- meru (meru): meru<1> PMID:28665270
